L-homocysteine biosynthetic process
Schizosaccharomyces pombe, Gene Ontology annotations

The chemical reactions and pathways resulting in the formation of L-homocysteine.

Identifier: GO:0071269
Synonyms: L-homocysteine anabolism; L-homocysteine biosynthesis; L-homocysteine formation; L-homocysteine synthesis
Parent terms: is a sulfur amino acid biosynthetic process; is a serine family amino acid biosynthetic process; is a homocysteine metabolic process; is a non-proteinogenic amino acid biosynthetic process
Aspect: biological process
Evidence codes: IBA biological aspect of ancestor; IDA direct assay

Genes annotated directly (1):
- met17 (homocysteine synthase Met17): involved in, IDA PMID:6526818; IBA
